# fin morphogenesis

Organism: Danio rerio
Source: FishEnrichr library Phenotype GeneRIF Predicted zscore
Set type: genes predicted for the term from their co-expression with genes already linked to it

Genes (99):
abcc6a, adgra2, amotl2a, angptl2b, cav1, cavin1b, ccdc80, ccn2a, cdh2, cdh5, cdon, cnn2, col11a2, col12a1b, col18a1a, col1a1b, col9a1b, creb3l2, cyp26b1, dlx3b, dpt, dusp6, dysf, ednraa, egf,
entpd5a, ephb4b, erbb2, fbn3, fgfr2, flncb, fn1a, fosl2, frem1b, fzd2, fzd7a, gli2a, gli2b, gna12a, hapln1a, hes1, hey1, hmcn2, igf2b, igf2bp1, ihhb, il6st, itgb1a, jag1b, kank2,
klf6a, krt8, lama5, lamb1a, lgr4, loxl3b, lrp5, ltbp3, macf1a, mdka, mespbb, mgp, mmp11b, mmp14a, mmp14b, mmp15a, mmp15b, mmp2, mvp, myh10, net1, notch1b, notch2, nrarpa, ntn2,
pard6gb, pdgfra, pdgfrb, plod1a, prdm5, ptch2, rasl11b, sdc2, sec31a, sema3d, serpine1, serpinh1b, shhb, slit3, smad1, sox9a, sparc, spry4, sulf1, tgfb1a, tgfb3, vclb, wls, wnt5b
